disabling pansclerotic morphea
Xenopus tropicalis, Alliance of Genome Resources disease annotations

A localized scleroderma that is characterized by the rapid progression of deep cutaneous fibrosis or pansclerosis that involves the subcutaneous adipose tissue and, occasionally, the fascia, muscles, and bone.

Identifier: DOID:0081373
Synonyms: disabling pansclerotic morphea of childhood; juvenile localized scleroderma
Parent terms: is a localized scleroderma
Evidence codes: IEA electronic annotation

Associated genes (1):
- stat4 (signal transducer and activator of transcription 4): implicated via orthology, IEA based on STAT4 (Hsa)
